PLCB1-IT1
Homo sapiens, Enrichr library lncHUB lncRNA Co-Expression

Set type: genes whose expression correlates most with the named gene across public RNA-seq samples
Resource: https://amp.pharm.mssm.edu/lnchub/

Genes (100):
ZNF141 MGA SUMO4 SLC60A2 CNTRL BRWD1 TAS2R46 UBN2 BIRC6 TAS2R43 ZNF81 TAS2R50 FSIP2 TYW5 ZNF460 EBLN2 USP34 SPDYE1 TET2 BDP1 TAS2R20 LCOR CD160 ANKRD36 NKTR
ZNF66 AGO3 INO80D RBM12B WDPCP ZNF782 TNRC6B TAS2R3 SREK1 ZNF852 ANKRD61 ZNF518A GCNT7 DDHD1 CENPC PHIP GDAP2 ZBTB37 ANKRD44 C11orf65 TAS2R31 ANKAR TAS2R4 ATAD5 SPDYE2
GPR18 KMT2C JMJD1C RC3H1 TRDMT1 SHPRH VPS13C ATAD2B MBD5 TAS2R13 SMG1 ANKRD36B TAS2R30 VPS13A CFAP47 SPDYE2B NPIPB9 CPLANE1 CHD9 MYCBP2 DNAH7 C6orf163 RIF1 ZNF808 SPDYE6
N4BP2L2 KMT2A SPDYE5 GPR52 POU5F2 BTBD18 ATM SPDYE16 HMBOX1 BAZ2B ZNF124 REV3L MDM4 PAN3 VPS13B TAS2R19 ZNF292 USP45 ZNF451 ALMS1 ZNF207 OCLM ARID1B HELZ PROX2
